Organism: Rattus norvegicus
Source: Gene Ontology annotations
Aspect: biological process
Evidence codes: ISO sequence orthology

Genes annotated directly (1):
- Grin1 (glutamate ionotropic receptor NMDA type subunit 1): involved in, ISO

Further genes annotated to more specific terms (11):
Pick1, Gria3, Grin2a, Gria2, Gria1, Fyn, Bcl2l2, Grin3b, Agap2, Myo5b, Grip1

GO term: response to glycine
Any process that results in a change in state or activity of a cell or an organism (in terms of movement, secretion, enzyme production, gene expression, etc.) as a result of a glycine stimulus.
Identifier: GO:1905429
Synonyms: response to aminoacetic acid; response to aminoethanoic acid; response to Gly; response to glycin
Parent terms: is a response to amino acid; is a response to nitrogen compound; is a response to oxygen-containing compound
Child terms with annotated genes: cellular response to glycine (12)
